Disease: Chronic lymphocytic leukaemia refractory
Species: Homo sapiens
Database: DisGeNET, all sources
UMLS: C0278791
Class: Neoplastic Process

Score 0.1 to 0.3 (2):
BCL2 TP53

Score below 0.1, mostly text-mined (18):
PIK3CD, BTK, MS4A1, KRT20, MIR34A, BIRC3, CD52, MCL1, NOTCH1, PNP, PIK3CA, PIK3CB, PIK3CG, SYK, KALRN, SF3B1, IBTK, MIR34B
